Organism: Homo sapiens
Source: Harmonizome dataset GeneRIF Biological Term Annotations
Set type: biological term
Association: gene-biological term associations from literature-supported statements describing functions of genes
Measurement: association by literature curation

Genes (7):
- TNFSF13B (TNF superfamily member 13b)
- GPI (glucose-6-phosphate isomerase)
- MUC1 (mucin 1, cell surface associated)
- TNFSF13 (TNF superfamily member 13)
- SLC30A8 (solute carrier family 30 member 8)
- FLT1 (fms related receptor tyrosine kinase 1)
- TMEFF2 (transmembrane protein with EGF like and two follistatin like domains 2)

Set: immunebased
